# GOBP_PROTEIN_LOCALIZATION_TO_CONDENSED_CHROMOSOME

Organism: Homo sapiens
Source: MSigDB 2026.2.Hs, GO biological process

protein localization to condensed chromosome

Members (15):
AURKB, BUB3, CDK1, CENPQ, CHAMP1, G2E3, IK, KNL1, KNTC1, MTBP, RCC2, SPDL1, TRAPPC12, ZW10, ZWILCH

Exact source: GO:1903083
